regulation of phosphoprotein phosphatase activity (GO:0043666)
Caenorhabditis elegans, WormEnrichr library Coexpression Predicted GO Biological Process 2018

Set type: genes predicted for the term from their co-expression with genes already linked to it

Genes (200):
ZC581.2, T06C10.3, lsm-6, C01A2.4, spe-4, R05H5.4, T21G5.1, C08F8.6, pbs-4, W04C9.2, T25B9.5, ZK354.2, ZK512.4, tag-191, D2024.1, serp-1.2, cpb-2, cuc-1, F26A1.3, alg-3, scrm-6, C55B7.10, pck-3, sod-4, F59A3.8,
ran-4, acdh-8, frk-1, dlc-2, arx-7, ttbk-2.2, R10D12.10, M05D6.1, fer-1, xpa-1, skr-3, cal-2, C34B2.3, ZC581.7, spe-19, mrpl-55, phy-3, tag-344, wht-8, mrps-18A, H05L14.1, C28A5.6, Y106G6E.1, pfn-1, abt-1,
K09B11.5, ant-1.3, cal-1, cal-8, rps-27, Y43C5B.2, atat-2, kin-5, lsm-8, spe-21, B0218.5, Y52D5A.2, abt-6, F26E4.5, T25B9.4, phip-1, F25F2.1, C28F5.4, R07E4.3, spe-41, ZK354.6, Y116A8C.24, cfim-1, B0207.7, tin-9.1,
cyn-2, W02B12.12, F13D11.3, dhhc-12, F23C8.8, abt-5, snf-10, wht-5, F32B4.2, cox-6A, emr-1, W03G9.5, rab-6.1, R11E3.1, cbs-2, ZK622.1, spe-10, clp-3, ZK507.3, rpl-34, pqn-68, asg-1, F33D11.7, snf-5, F37A4.5,
C09D4.3, C27D6.11, ttbk-8.1, gcy-2, dph-3, Y69F12A.1, spe-8, nkb-2, rnh-1.1, F36H12.9, tag-314, F57B9.8, W01B6.5, snr-6, dhfr-1, K06H7.8, lgg-3, T15B12.2, C05C12.1, F54B8.4, B0524.2, his-74, catp-4, his-70, T13F2.2,
lsm-7, sftb-6, ant-1.4, C14A4.13, blos-1, Y69E1A.3, F37F2.2, Y57E12AL.6, T11F8.4, ttbk-8.2, tin-13, K07A3.3, spe-15, glna-3, K11C4.1, snf-2, F55C10.5, T05A7.6, Y47G6A.13, dlc-3, rpn-6.2, aps-1, C55C3.4, ubl-5, F35C11.3,
sulp-6, C49C8.1, Y38H8A.4, F56F4.3, F23C8.7, iscu-1, wht-4, M7.7, F38E1.3, scrm-7, taf-13, cysl-4, D2045.5, T19D12.5, Y39G8C.2, C25A8.5, F59A6.4, ttbk-2.1, F53C3.1, C35E7.10, fog-3, blos-4, swah-1, alg-4, spe-6,
Y37D8A.25, fis-1, W06F12.3, T05C12.1, C18H7.4, ZK970.8, C06A8.6, K09E4.1, kin-21, C56A3.8, gsp-3, kin-26, clp-6, kin-24, R13H9.6, spe-55, C27D8.1, F22B3.8, cex-1, C02G6.2, T05F1.8, Y65B4A.9, wht-6, gsp-4, hsb-1
